Turnip crinkle virus: curated Gene Ontology annotations
Source: UniProt-GOA
Evidence codes: IPI physical interaction

protein binding (molecular function, GO:0005515)
- ORF4 (Capsid protein): enables, IPI with UniProtKB:Q9LKG8 PMID:11041886
